Organism: Homo sapiens
Source: Probes & Drugs

Targets (5):
- OTUB1 (OTU deubiquitinase, ubiquitin aldehyde binding 1): cellular pActivity 8.77
- USP1 (ubiquitin specific peptidase 1): biochemical pActivity 6.0
- USP2 (ubiquitin specific peptidase 2): biochemical pActivity 5.29
- USP36 (ubiquitin specific peptidase 36): biochemical pActivity 5.41
- USP8 (ubiquitin specific peptidase 8): cellular pActivity 8.57

Compound: SJB3-019A
